GO term: AP-1 adaptor complex binding
Species: Gallus gallus
Database: Gene Ontology annotations
Description: Binding to an AP-1 adaptor complex. The AP-1 adaptor complex is a heterotetrameric AP-type membrane coat adaptor complex that consists of beta1, gamma, mu1 and sigma1 subunits and links clathrin to the membrane surface of a vesicle. In at least humans, the AP-1 complex can be heterogeneric due to the existence of multiple subunit isoforms encoded by different genes (gamma1 and gamma2, mu1A and mu1B, and sigma1A, sigma1B and sigma1C).
Identifier: GO:0035650
Parent terms: is a protein-containing complex binding
Aspect: molecular function
Evidence codes: IBA biological aspect of ancestor; IEA electronic annotation

Genes annotated directly (1):
- AP1AR (adaptor related protein complex 1 associated regulatory protein): enables, IEA; IBA

Genes annotated directly: enables, IEA (4):
LDLRAP1, SIDT2, RAB32, RAB38
